Organism: Xenopus laevis
Source: Gene Ontology annotations
Aspect: molecular function
Evidence codes: IEA electronic annotation

Genes annotated directly (2):
- crym.L (crystallin mu L homeolog): enables, IEA
- crym.S (crystallin mu S homeolog): enables, IEA

GO term: thiomorpholine-carboxylate dehydrogenase activity
Catalysis of the reaction: NAD(P)+ + thiomorpholine-3-carboxylate = NAD(P)H + 3,4-dehydro-1,4-thiomorpholine-3-carboxylate.
Identifier: GO:0047127
Parent terms: is a oxidoreductase activity, acting on the CH-NH group of donors, NAD or NADP as acceptor
